Organism: Macaca mulatta
Source: Gene Ontology annotations
Aspect: molecular function
Evidence codes: IEA electronic annotation

Genes annotated directly (1):
- SLC38A4 (solute carrier family 38 member 4): enables, IEA

Further genes annotated to more specific terms (1):
SLC38A7

GO term: alanine:sodium symporter activity
Enables the transfer of a solute or solutes from one side of a membrane to the other according to the reaction: alanine(out) + Na+(out) = alanine(in) + Na+(in).
Identifier: GO:0015655
Synonyms: sodium:alanine symporter activity
Parent terms: is a amino acid:sodium symporter activity; is a organic acid:sodium symporter activity; is a alanine transmembrane transporter activity
Child terms with annotated genes: L-asparagine:sodium symporter activity (1); L-glutamine:sodium symporter activity (1)
